snRNP binding
Mus musculus, Gene Ontology annotations

Binding to a small nuclear ribonucleoprotein particle.

Identifier: GO:0070990
Parent terms: is a ribonucleoprotein complex binding
Child terms with annotated genes: U1 snRNP binding (10); U2 snRNP binding (2)
Aspect: molecular function
Evidence codes: IBA biological aspect of ancestor; IEA electronic annotation; ISO sequence orthology

Genes annotated directly (4):
- Snrpb (small nuclear ribonucleoprotein B): enables, IBA
- Prpf31 (pre-mRNA processing factor 31): enables, IEA; ISO
- Snrpn (small nuclear ribonucleoprotein N): enables, IBA
- Snrpb2 (U2 small nuclear ribonucleoprotein B): enables, ISO

Further genes annotated to more specific terms (10):
Rbm39 Snrnp70 Snrpa Snrpc Snrpd1 Snrpd2 Snrpd3 Snrpe Snrpg Strap
